Set: PMC7730311 F1
Species: Homo sapiens
Database: Enrichr library PFOCR Pathways 2023
Study: PMC7730311
Set type: genes read from a pathway figure of a published paper
Resource: https://pfocr.wikipathways.org/

Genes (10):
- LDHA (lactate dehydrogenase A)
- HIF1A (hypoxia inducible factor 1 subunit alpha)
- CD86 (CD86 molecule)
- CTLA4 (cytotoxic T-lymphocyte associated protein 4)
- APC (APC regulator of Wnt signaling pathway)
- SLC16A1 (solute carrier family 16 member 1)
- CD80 (CD80 molecule)
- SLC1A5 (solute carrier family 1 member 5)
- SLC16A7 (solute carrier family 16 member 7)
- SIRT6 (sirtuin 6)
